glutathione derivative biosynthetic process
Rattus norvegicus, Gene Ontology annotations

The chemical reactions and pathways resulting in the formation of glutathione derivative.

Identifier: GO:1901687
Synonyms: glutathione derivative anabolism; glutathione derivative biosynthesis; glutathione derivative formation; glutathione derivative synthesis
Parent terms: is a sulfur compound biosynthetic process
Aspect: biological process
Evidence codes: IEA electronic annotation; ISO sequence orthology; ISS sequence or structural similarity

Genes annotated directly (4):
- Gsta1 (glutathione S-transferase alpha 1): involved in, ISO
- Gsta2 (glutathione S-transferase alpha 2): involved in, ISS
- Gstm1 (glutathione S-transferase mu 1): involved in, ISS; ISO
- Gstp1 (glutathione S-transferase pi 1): involved in, ISS; IEA; ISO
